Organism: Sus scrofa
Source: Gene Ontology annotations
Aspect: biological process
Evidence codes: IBA biological aspect of ancestor; IEA electronic annotation; ISS sequence or structural similarity

Genes annotated directly (3):
- KIT (KIT proto-oncogene, receptor tyrosine kinase): involved in, ISS
- ARHGEF6 (Rac/Cdc42 guanine nucleotide exchange factor 6): involved in, IBA; IEA
- VCL (vinculin): involved in, ISS

Genes annotated directly: involved in, IEA (7):
CCDC88A S1PR1 RHOD CARMIL1 CDH13 PTPRO WHAMM

Genes annotated directly: involved in, IBA (4):
ABLIM1, ABLIM3, DMTN, PARVB

GO term: lamellipodium assembly
Formation of a lamellipodium, a thin sheetlike extension of the surface of a migrating cell.
Identifier: GO:0030032
Synonyms: lamellipodium biosynthesis; lamellipodium formation
Parent terms: is a lamellipodium organization; is a plasma membrane bounded cell projection assembly
